Set: Familial hypodysfibrinogenemia ORPHA:248408
Species: Homo sapiens
Database: Enrichr library Orphanet Augmented 2021
Set type: genes associated with a disease
Resource: http://www.orphadata.org/

Genes (100):
- A1CF (APOBEC1 complementation factor)
- ABCG8 (ATP binding cassette subfamily G member 8)
- AFM (afamin)
- AFP (alpha fetoprotein)
- AGXT (alanine--glyoxylate aminotransferase)
- AGXT2 (alanine--glyoxylate aminotransferase 2)
- AHSG (alpha 2-HS glycoprotein)
- AKR1C4 (aldo-keto reductase family 1 member C4)
- ALB (albumin)
- AMBP (alpha-1-microglobulin/bikunin precursor)
- ANGPTL3 (angiopoietin like 3)
- APCS (amyloid P component, serum)
- APOA1 (apolipoprotein A1)
- APOA2 (apolipoprotein A2)
- APOA4 (apolipoprotein A4)
- APOA5 (apolipoprotein A5)
- APOB (apolipoprotein B)
- APOC3 (apolipoprotein C3)
- APOH (apolipoprotein H)
- BAAT (bile acid-CoA:amino acid N-acyltransferase)
- C3P1 (complement 3 precursor pseudogene)
- C4BPA (complement component 4 binding protein alpha)
- C5 (complement C5)
- C8A (complement C8 alpha chain)
- C8B (complement C8 beta chain)
- CFHR2 (complement factor H related 2)
- CFHR5 (complement factor H related 5)
- CPB2 (carboxypeptidase B2)
- CPN1 (carboxypeptidase N subunit 1)
- CREB3L3 (cAMP responsive element binding protein 3 like 3)
- CRP (C-reactive protein)
- F11 (coagulation factor XI)
- F13B (coagulation factor XIII B chain)
- F2 (coagulation factor II, thrombin)
- F7 (coagulation factor VII)
- F9 (coagulation factor IX)
- FABP1 (fatty acid binding protein 1)
- FETUB (fetuin B)
- FGA (fibrinogen alpha chain)
- FGB (fibrinogen beta chain)
- FGG (fibrinogen gamma chain)
- FGL1 (fibrinogen like 1)
- GC (GC vitamin D binding protein)
- HABP2 (hyaluronan binding protein 2)
- HAO1 (hydroxyacid oxidase 1)
- HAO2 (hydroxyacid oxidase 2)
- HNF4A (hepatocyte nuclear factor 4 alpha)
- HPD (4-hydroxyphenylpyruvate dioxygenase)
- HPR (haptoglobin-related protein)
- HPX (hemopexin)
- IGFBP1 (insulin like growth factor binding protein 1)
- ITIH1 (inter-alpha-trypsin inhibitor heavy chain 1)
- ITIH2 (inter-alpha-trypsin inhibitor heavy chain 2)
- ITIH3 (inter-alpha-trypsin inhibitor heavy chain 3)
- KARS1P2 (lysyl-tRNA synthetase 1 pseudogene 2)
- KNG1 (kininogen 1)
- LBP (lipopolysaccharide binding protein)
- MAT1A (methionine adenosyltransferase 1A)
- MBL2 (mannose binding lectin 2)
- NPC1L1 (NPC1 like intracellular cholesterol transporter 1)
- NR0B2 (nuclear receptor subfamily 0 group B member 2)
- NR1H4 (nuclear receptor subfamily 1 group H member 4)
- OIT3 (oncoprotein induced transcript 3)
- ORM1 (orosomucoid 1)
- ORM2 (orosomucoid 2)
- OTC (ornithine transcarbamylase)
- PAH (phenylalanine hydroxylase)
- PLA2G12B (phospholipase A2 group XIIB)
- PON1 (paraoxonase 1)
- PROC (protein C, inactivator of coagulation factors Va and VIIIa)
- PRODH2 (proline dehydrogenase 2)
- RBP4 (retinol binding protein 4)
- SAA4 (serum amyloid A4, constitutive)
- SERPINA11 (serpin family A member 11)
- SERPINA4 (serpin family A member 4)
- SERPINA5 (serpin family A member 5)
- SERPINA6 (serpin family A member 6)
- SERPINA7 (serpin family A member 7)
- SERPINC1 (serpin family C member 1)
- SERPIND1 (serpin family D member 1)
- SERPINF2 (serpin family F member 2)
- SLC17A1 (solute carrier family 17 member 1)
- SLC17A2 (solute carrier family 17 member 2)
- SLC17A3 (solute carrier family 17 member 3)
- SLC22A7 (solute carrier family 22 member 7)
- SLC25A47 (solute carrier family 25 member 47)
- SLC2A2 (solute carrier family 2 member 2)
- SLCO1B1 (solute carrier organic anion transporter family member 1B1)
- SMLR1 (small leucine rich protein 1)
- TM4SF4 (transmembrane 4 L six family member 4)
- TM4SF5 (transmembrane 4 L six family member 5)
- TTR (transthyretin)
- UGT1A9 (UDP glucuronosyltransferase family 1 member A9)
- UGT2A3 (UDP glucuronosyltransferase family 2 member A3)
- UGT2B10 (UDP glucuronosyltransferase family 2 member B10)
- UGT2B27P (UDP glucuronosyltransferase family 2 member B27, pseudogene)
- UGT2B4 (UDP glucuronosyltransferase family 2 member B4)
- UGT2B7 (UDP glucuronosyltransferase family 2 member B7)
- UROC1 (urocanate hydratase 1)
- VTN (vitronectin)
